Organism: Homo sapiens
Source: Enrichr library Rummagene transcription factors
Set type: gene sets mined from supplementary tables of open-access papers
Resource: https://rummagene.com/

Genes (20):
- CGA (glycoprotein hormones, alpha polypeptide)
- DEPDC7 (DEP domain containing 7)
- DLX4 (distal-less homeobox 4)
- ITGA2 (integrin subunit alpha 2)
- MARS2 (methionyl-tRNA synthetase 2, mitochondrial)
- NDUFAF8 (NADH:ubiquinone oxidoreductase complex assembly factor 8)
- NMU (neuromedin U)
- NOS1 (nitric oxide synthase 1)
- PIK3R3 (phosphoinositide-3-kinase regulatory subunit 3)
- PNISR (PNN interacting serine and arginine rich protein)
- POLI (DNA polymerase iota)
- RIBC2 (RIB43A domain with coiled-coils 2)
- RPL24 (ribosomal protein L24)
- RPS6KB1 (ribosomal protein S6 kinase B1)
- SET (SET nuclear proto-oncogene)
- SETSIP (SET like protein)
- SLFN11 (schlafen family member 11)
- SLFN13 (schlafen family member 13)
- ZIC2 (Zic family zinc finger 2)
- ZNF880 (zinc finger protein 880)

Gene set: PMC3430588-1477-3155-10-16-S4.pdf-14-ZNF223 ZNF223
Study: PMC3430588
